Organism: Homo sapiens
Source: ChEA3 tissue library, brain
Content: genes co-expressed with the factor in samples of this tissue

Co-expressed genes (300):
H3P41 RP11-293D9.2 SRSF6 NIBAN3 LDHAL6CP RDH16 ANKRD10 EYS LCLAT1 ZNF286A GALR1 RP11-153M7.3 ARID2 CTCFL TECRL PDE6A SLC5A1 TMEM33 SLC22A25 PARP15 RP11-460G11.2 GADL1 DPYSL2 ETNK1 ZNF529
RP11-307A17.2 RP1-76C18.1 TOR1AIP2 LINC02898 PAN3 CA5A F2RL3 LRRC74B FAM151B AL365202.1 HSD17B2 ARHGAP15 THRAP3 DYNAP MRGPRX2 RP11-72M10.7 AC008072.1 SLC30A2 MYOM3 TCAM1P RNF125 HTN1 ARL17B TCF23 TRA2A
EIF4E NHSL1 TMEM236 TOGARAM2 RP11-749H20.3 PTBP2 IKZF3 CRACR2A ACSM2A PATE4 EFCAB3 TNFRSF9 PTPN7 TRIM59 RP11-484L7.2 HCAR1 NPAP1 AKR1B15 OCLN SLFN12L FYB2 TOB1 IGDCC4 CASP2 PAIP1P1
RP5-1000K24.2 CABP4 OLA1P3 POTEC TPH2 RP11-386I23.1 ZNF829 MMS22L HELB POTEH CCND2 NANOG MRPL42 CKS2 MTPAP XRRA1 NXNL2 FBXO48 CSNK1A1 CNOT9 KLRD1 AASS MDM4 GGNBP1 AMD1P4
STMN1 NUDT19 AP002962.1 GFI1B ANKLE1 CHP2 RANBP17 PLA2G4D SRSF10 RP4-635E18.9 SLC14A2 SOX11 DPH6 CFAP69 CEP95 RPL18P10 MDS2 LY9 LSM12 H3-3B SEC14L6 ALPK1 PRRG4 ZC3H11D MEIOC
CCDC38 PINLYP FAM117B HMGB1P27 RP11-44F14.1 KIR3DX1 CTC-359D24.3 MAPK1IP1L GDAP2 RP11-74M13.4 KCNJ5 SLC47A1 C5AR2 SOX4 CASP10 GLIPR1L2 ANKRD45 TMEM40 SRSF3 GAPDHP22 OTUD6A ATP8B3 TEX35 RP11-169L17.3 AEBP2
TCP11 SPATA6L RP11-10O17.1 NCMAP CTD-2554C21.2 LINC01347 PIGR TIGD1 ASB3 RP11-515E23.1 DCLRE1C SNRPGP10 DELEC1 DCUN1D4 FCAR TPTE2P2 IQCF3 TCAF2 PTGIR SNX29P2 RP11-490K7.4 ATP6V0D2 ANKRD20A19P ESR2 ITK
SLC35F1 FMO5 TRIM73 EYA3 HTRA4 CA5B KCNA7 LILRB4 KLHL6 SPN PRDM14 STXBP4 ZNF660 SACK1F PKD1L2 MCTP2 SH2D3A DAAM1 TSPAN19 C6orf62 GABPB2 TRAPPC2 ADGRE2 FAM221A NECTIN4
RPS4XP5 HYAL4 ZNF793 C4orf36 DNAJB7 CEP63 MORF4L1 PPP6R3 RP11-286N22.8 ZNF662 C1orf167 ZDHHC15 BET1 CATSPERB ZPBP2 CYB5R5 IYD PPIL3 STK3 POU5F2 CPN2 MCOLN3 CTC-432M15.3 NUGGC PDS5B
GCSAML INSR EPPIN ADGRF1 SKIDA1 AC073065.3 SLX4IP CRX ACKR2 PPIP5K2 ZNF716 OPRD1 INO80D ATP10B ANP32E TMEM182 CYSLTR1 THUMPD1 C4BPB SHISAL2A ZNF568 CNKSR3 PSMB5 GTSF1 IARS2P1
SBNO1 SFTPB NOX5 GAPDHP75 CYP4F8 KLRK1 PPP1CB ADH4 ASZ1 ZC3H12D CLLU1 EIF2S3 ZNF518B GGT6 SPDYE21 TRAPPC3L MORN3 RPSAP33 CTC-281F24.3 UBTFL11 TAF8 SAR1A TMSB15A SRPRB SPDYE5
DENND2C MR1 TMPRSS4 ZNF286B DERL2 C1orf56 TMEM154 CTD-2026D20.3 GTF2IP7 C2orf68 HES2 STARD8 CYP1A2 ZNF814 HTN3 TMPRSS11B IL12RB1 AC016712.1 WFDC11 TEFM RP11-115A14.1 TPTEP1 ZMYM5 SPDYE15 ASCC1

Transcription factor: ZNF345 (zinc finger protein 345)
